Extracellular matrix organization
Homo sapiens, Enrichr library BioPlanet 2019

Set type: genes taking part in a curated pathway
Resource: https://tripod.nih.gov/bioplanet/

Genes (93):
- COL5A1 (collagen type V alpha 1 chain)
- COL5A3 (collagen type V alpha 3 chain)
- MMP13 (matrix metallopeptidase 13)
- COL4A4 (collagen type IV alpha 4 chain)
- FURIN (furin, paired basic amino acid cleaving enzyme)
- COL2A1 (collagen type II alpha 1 chain)
- COL6A5 (collagen type VI alpha 5 chain)
- COL22A1 (collagen type XXII alpha 1 chain)
- COL16A1 (collagen type XVI alpha 1 chain)
- MMP8 (matrix metallopeptidase 8)
- PLOD3 (procollagen-lysine,2-oxoglutarate 5-dioxygenase 3)
- COL12A1 (collagen type XII alpha 1 chain)
- MMP14 (matrix metallopeptidase 14)
- PRSS1 (serine protease 1)
- MMP9 (matrix metallopeptidase 9)
- COL20A1 (collagen type XX alpha 1 chain)
- COL1A1 (collagen type I alpha 1 chain)
- COL4A2 (collagen type IV alpha 2 chain)
- P3H3 (prolyl 3-hydroxylase 3)
- MMP3 (matrix metallopeptidase 3)
- CTRB2 (chymotrypsinogen B2)
- PLOD2 (procollagen-lysine,2-oxoglutarate 5-dioxygenase 2)
- COL6A2 (collagen type VI alpha 2 chain)
- PCOLCE2 (procollagen C-endopeptidase enhancer 2)
- CRTAP (cartilage associated protein)
- COL4A5 (collagen type IV alpha 5 chain)
- MMP15 (matrix metallopeptidase 15)
- MMP1 (matrix metallopeptidase 1)
- COL8A2 (collagen type VIII alpha 2 chain)
- MMP16 (matrix metallopeptidase 16)
- TIMP1 (TIMP metallopeptidase inhibitor 1)
- KLKB1 (kallikrein B1)
- ADAMTS2 (ADAM metallopeptidase with thrombospondin type 1 motif 2)
- TPSAB1 (tryptase alpha/beta 1)
- CMA1 (chymase 1)
- COL23A1 (collagen type XXIII alpha 1 chain)
- PRSS2 (serine protease 2)
- P3H1 (prolyl 3-hydroxylase 1)
- COL1A2 (collagen type I alpha 2 chain)
- COL14A1 (collagen type XIV alpha 1 chain)
- TIMP2 (TIMP metallopeptidase inhibitor 2)
- COL9A2 (collagen type IX alpha 2 chain)
- COL4A6 (collagen type IV alpha 6 chain)
- ADAMTS3 (ADAM metallopeptidase with thrombospondin type 1 motif 3)
- COL11A2 (collagen type XI alpha 2 chain)
- COL15A1 (collagen type XV alpha 1 chain)
- COLGALT1 (collagen beta(1-O)galactosyltransferase 1)
- ELANE (elastase, neutrophil expressed)
- COL28A1 (collagen type XXVIII alpha 1 chain)
- COL6A6 (collagen type VI alpha 6 chain)
- COL7A1 (collagen type VII alpha 1 chain)
- CTSG (cathepsin G)
- COL8A1 (collagen type VIII alpha 1 chain)
- SERPINH1 (serpin family H member 1)
- MMP10 (matrix metallopeptidase 10)
- MMP11 (matrix metallopeptidase 11)
- COL25A1 (collagen type XXV alpha 1 chain)
- KLK2 (kallikrein related peptidase 2)
- COL18A1 (collagen type XVIII alpha 1 chain)
- MMP24 (matrix metallopeptidase 24)
- P3H2 (prolyl 3-hydroxylase 2)
- COL27A1 (collagen type XXVII alpha 1 chain)
- MMP17 (matrix metallopeptidase 17)
- COL3A1 (collagen type III alpha 1 chain)
- COL9A1 (collagen type IX alpha 1 chain)
- TLL1 (tolloid like 1)
- COL24A1 (collagen type XXIV alpha 1 chain)
- MMP25 (matrix metallopeptidase 25)
- COL6A3 (collagen type VI alpha 3 chain)
- COL19A1 (collagen type XIX alpha 1 chain)
- P4HB (prolyl 4-hydroxylase subunit beta)
- COL17A1 (collagen type XVII alpha 1 chain)
- PLG (plasminogen)
- COL9A3 (collagen type IX alpha 3 chain)
- MMP7 (matrix metallopeptidase 7)
- TLL2 (tolloid like 2)
- COL11A1 (collagen type XI alpha 1 chain)
- MMP2 (matrix metallopeptidase 2)
- ADAMTS14 (ADAM metallopeptidase with thrombospondin type 1 motif 14)
- COL13A1 (collagen type XIII alpha 1 chain)
- PPIB (peptidylprolyl isomerase B)
- COL6A1 (collagen type VI alpha 1 chain)
- PCOLCE (procollagen C-endopeptidase enhancer)
- COLGALT2 (collagen beta(1-O)galactosyltransferase 2)
- COL4A3 (collagen type IV alpha 3 chain)
- COL21A1 (collagen type XXI alpha 1 chain)
- COL26A1 (collagen type XXVI alpha 1 chain)
- PLOD1 (procollagen-lysine,2-oxoglutarate 5-dioxygenase 1)
- BMP1 (bone morphogenetic protein 1)
- COL5A2 (collagen type V alpha 2 chain)
- COL10A1 (collagen type X alpha 1 chain)
- COL4A1 (collagen type IV alpha 1 chain)
- CTRB1 (chymotrypsinogen B1)
